Disease: congenital muscular dystrophy with rapid progression
Species: Xenopus tropicalis
Database: Alliance of Genome Resources disease annotations
Description: A congenital muscular dystrophy characterized by hypotonia and poor feeding apparent in infancy, delayed motor development with poor head control and inability to sit or walk, progressive weakness and lethargy, and respiratory insufficiency that has material basis in homozygous or compound heterozygous mutation in the BET1 gene on chromosome 7q21.
Identifier: DOID:0061202
Synonyms: MDRP
Parent terms: is a congenital muscular dystrophy; is a autosomal recessive disease
Evidence codes: IEA electronic annotation

Associated genes (2):
- bet1.2 (BET1 homolog gene 2): implicated via orthology, IEA based on BET1 (Hsa)
- bet1 (Bet1 golgi vesicular membrane trafficking protein): implicated via orthology, IEA based on BET1 (Hsa)
